# KAINIC ACID

Organism: Homo sapiens
Source: Probes & Drugs

Targets (25):
- ALDH1A1 (aldehyde dehydrogenase 1 family member A1): biochemical pActivity 4.7
- BLM (BLM RecQ like helicase): biochemical pActivity 6.9
- FFP: biochemical pActivity 4.65
- FTL (ferritin light chain): biochemical pActivity 4.9
- GRIA1 (glutamate ionotropic receptor AMPA type subunit 1): biochemical pActivity 5.4
- GRIA2 (glutamate ionotropic receptor AMPA type subunit 2): biochemical pActivity 5.4
- GRIA3 (glutamate ionotropic receptor AMPA type subunit 3): biochemical pActivity 5.4
- GRIA4 (glutamate ionotropic receptor AMPA type subunit 4): biochemical pActivity 5.4
- GRIK1 (glutamate ionotropic receptor kainate type subunit 1): agonist; biochemical pActivity 6.75; cellular pActivity 5.77
- GRIK2 (glutamate ionotropic receptor kainate type subunit 2): agonist; biochemical pActivity 7.38; cellular pActivity 7.49
- GRIK3 (glutamate ionotropic receptor kainate type subunit 3): agonist; biochemical pActivity 8.0; cellular pActivity 8.0
- GRIK4 (glutamate ionotropic receptor kainate type subunit 4): biochemical pActivity 7.11
- GRIK5 (glutamate ionotropic receptor kainate type subunit 5): biochemical pActivity 7.11
- GRIN1 (glutamate ionotropic receptor NMDA type subunit 1): biochemical pActivity 4.6
- GRIN2A (glutamate ionotropic receptor NMDA type subunit 2A): biochemical pActivity 4.6
- GRIN2B (glutamate ionotropic receptor NMDA type subunit 2B): biochemical pActivity 4.6
- GRIN2C (glutamate ionotropic receptor NMDA type subunit 2C): biochemical pActivity 4.6
- GRIN2D (glutamate ionotropic receptor NMDA type subunit 2D): biochemical pActivity 4.6
- GRIN3A (glutamate ionotropic receptor NMDA type subunit 3A): biochemical pActivity 4.6
- GRIN3B (glutamate ionotropic receptor NMDA type subunit 3B): biochemical pActivity 4.6
- GRM5 (glutamate metabotropic receptor 5): biochemical pActivity 4.47
- HPGD (15-hydroxyprostaglandin dehydrogenase): biochemical pActivity 4.8
- LMNA (lamin A/C): biochemical pActivity 5.75
- NFO: biochemical pActivity 4.8
- RORC (RAR related orphan receptor C): biochemical pActivity 4.45
